Set: GOCC_AXONEME
Species: Homo sapiens
Database: MSigDB 2026.2.Hs, GO cellular component
Description: axoneme
Exact source: GO:0005930

Members (236):
AK8, AKAP14, AMBRA1, ARFGEF2, ARL13B, ARL16, ARL6, ATG14, ATG16L1, ATG5, ATG7, B9D1, B9D2, BBOF1, BBS1, BBS5, BBS7, BRWD1, C1orf87, CAMSAP3, CCDC13, CCDC146, CCDC17, CCDC181, CCDC39,
CCDC40, CCDC63, CCDC66, CCSAP, CENPF, CEP162, CFAP100, CFAP107, CFAP119, CFAP126, CFAP141, CFAP144, CFAP161, CFAP184, CFAP20, CFAP206, CFAP210, CFAP221, CFAP251, CFAP263, CFAP276, CFAP300, CFAP36, CFAP43, CFAP44,
CFAP45, CFAP46, CFAP52, CFAP53, CFAP54, CFAP57, CFAP61, CFAP65, CFAP68, CFAP70, CFAP73, CFAP74, CFAP77, CFAP90, CFAP91, CFAP95, CIMIP2A, CIMIP2B, CIMIP2C, CLXN, CTSH, CYB5D1, CYS1, DCDC2, DNAAF1,
DNAAF19, DNAH1, DNAH10, DNAH11, DNAH14, DNAH17, DNAH2, DNAH3, DNAH5, DNAH6, DNAH7, DNAH8, DNAH9, DNAI1, DNAI2, DNAI3, DNAI4, DNAI7, DNAJB13, DNAL1, DNAL4, DNALI1, DNHD1, DRC1, DRC10,
DRC11, DRC2, DRC3, DRC4, DRC5, DRC7, DRC8, DRC9, DUSP21, DYDC1, DYDC2, DYNC1I2, DYNC2H1, DYNC2I2, DYNC2LI1, DYNLL2, DYNLT2B, DYNLT4, EFCAB6, EFHB, EFHC1, EFHC2, ENKD1, ENKUR, ERICH3,
EYS, FBXL13, GABARAP, GLI1, GLI3, GNAT3, HYDIN, IFT140, IFT172, IFT54, IFT57, IFT70A, IFT70B, IFT80, INPP5E, IQUB, KATNIP, KIF19, KIF9, KIFAP3, LCA5, LCA5L, MAK, MAP1LC3B, MAP4,
MARK4, MNS1, MYCBPAP, NEK8, NME5, NME7, NME8, NME9, NPHP1, NUBP1, NUBP2, ODAD1, ODAD2, ODAD3, ODAD4, PACRG, PIERCE1, PIERCE2, PIK3C3, PIK3R4, PRKACA, PRKAR1A, PRKAR2A, RAB8A, RIBC1,
RIBC2, ROPN1L, RP1, RP1L1, RPGR, RPGRIP1, RPGRIP1L, RSPH1, RSPH10B, RSPH10B2, RSPH14, RSPH3, RSPH4A, RSPH6A, RSPH9, SAXO1, SAXO2, SAXO4, SAXO6, SEPTIN2, SEPTIN7, SEPTIN9, SPACA9, SPAG16, SPAG17,
SPAG6, SPAG8, SPATA4, SPATA7, SPEF1, SPEF2, SPMIP10, SPMIP11, SPMIP6, SPMIP8, SPMIP9, SSNA1, STK36, TEKT1, TEKT2, TEKT3, TEKT4, TEKT5, TEKTIP1, TEKTL1, TOGARAM1, TPGS1, TSSK6, TTC21B, TTLL1,
TTLL3, TTLL6, TTLL8, TUBA1A, TUBB4A, TUBB4B, TULP3, USP9X, WDPCP, WDR11, WDR35
